Organism: Mus musculus
Source: MSigDB 2026.2.Mm, Mammalian Phenotype Ontology

Members (54):
- 1600014C10Rik (RIKEN cDNA 1600014C10 gene)
- Acbd5 (acyl-Coenzyme A binding domain containing 5)
- Adar (adenosine deaminase, RNA-specific)
- Aire (autoimmune regulator)
- Als2 (alsin Rho guanine nucleotide exchange factor)
- Anxa11 (annexin A11)
- Bcas1 (brain enriched myelin associated protein 1)
- C3 (complement component 3)
- C9orf72 (C9orf72, member of C9orf72-SMCR8 complex)
- Cd28 (CD28 antigen)
- Cd4 (CD4 antigen)
- Cx3cr1 (C-X3-C motif chemokine receptor 1)
- Cxcl10 (C-X-C motif chemokine ligand 10)
- Ebi3 (Epstein-Barr virus induced gene 3)
- Fas (Fas cell surface death receptor)
- Fasl (Fas ligand)
- Flvcr2 (feline leukemia virus subgroup C cellular receptor 2)
- Fxn (frataxin)
- Galc (galactosylceramidase)
- Galt (galactose-1-phosphate uridyl transferase)
- Gnptab (N-acetylglucosamine-1-phosphate transferase, alpha and beta subunits)
- H2-D1 (histocompatibility 2, D region locus 1)
- Hexb (hexosaminidase B)
- Hgsnat (heparan-alpha-glucosaminide N-acetyltransferase)
- Hivep2 (human immunodeficiency virus type I enhancer binding protein 2)
- Ifit1 (interferon-induced protein with tetratricopeptide repeats 1)
- Ifnb1 (interferon beta 1, fibroblast)
- Il4 (interleukin 4)
- Il6 (interleukin 6)
- Lancl1 (LanC (bacterial lantibiotic synthetase component C)-like 1)
- Lgals3 (lectin, galactose binding, soluble 3)
- Malat1 (metastasis associated lung adenocarcinoma transcript 1 (non-coding RNA))
- Mavs (mitochondrial antiviral signaling protein)
- Mfsd8 (major facilitator superfamily domain containing 8)
- Mgat5b (mannoside acetylglucosaminyltransferase 5, isoenzyme B)
- Mmp2 (matrix metallopeptidase 2)
- Naxd (NAD(P)HX dehydratase)
- Nlrp1a (NLR family, pyrin domain containing 1A)
- Nlrp3 (NLR family, pyrin domain containing 3)
- Polg (polymerase (DNA directed), gamma)
- Ppt1 (palmitoyl-protein thioesterase 1)
- Prelp (proline arginine-rich end leucine-rich repeat)
- Prf1 (perforin 1 (pore forming protein))
- Psap (prosaposin)
- Ptgdr (prostaglandin D receptor)
- Ptprc (protein tyrosine phosphatase receptor type C)
- Rnf128 (ring finger protein 128)
- Sh3bp2 (SH3-domain binding protein 2)
- Slc33a1 (solute carrier family 33 (acetyl-CoA transporter), member 1)
- Sumf1 (sulfatase modifying factor 1)
- Sytl1 (synaptotagmin-like 1)
- Tbx21 (T-box 21)
- Tgfb1 (transforming growth factor, beta 1)
- Tnfaip3 (tumor necrosis factor, alpha-induced protein 3)

Gene list: MP_CNS_INFLAMMATION
local accumulation of fluid, plasma proteins, and leukocytes in the brain and/or spinal cord
Exact source: MP:0006082
